ZNF425 (zinc finger protein 425)
Homo sapiens, ChEA3 tissue library, breast

Content: genes co-expressed with the factor in samples of this tissue

Co-expressed genes (300):
AC136289.1 MOCS3 ZNF786 KCNJ14 IZUMO1 SWSAP1 SLC12A5 MACROD2 MEIOC TMEM192 ONECUT3 AP5S1 RNFT2 RP11-286N22.8 TMEM116 NRDE2 MTO1 NPB GPR137C CACNG8 DTWD1 ZNF250 ZNF490 ADAM3A LCTL
CDH8 KIAA2012 SMYD4 TAS2R4 PANK1 AC109486.1 B3GNT4 MAGEB10 AGBL2 DHODH RP11-209M4.1 ADCK1 ZNF225 CCDC38 ZNF674 IFT38 ZNF90P3 OR4A14P SCAND2P RP11-111M22.2 METTL2B DNAI4 ALG11 ZKSCAN3 CIBAR1P2
FBXO22 SLC67A2 ANKLE1 PNLIPRP1 ZRANB3 KSR2 C2orf81 ZNF430 AC156455.2 ZNF708 PCBD2 CHST6 FRMPD1 SPRYD4 RP11-308D16.2 NPAP1 PSPN KCTD19 RP11-480I12.9 CES3 SIRT5 AL136097.1 RPAIN TTC16 RP11-10O17.1
ZNF785 ACBD7 ACOXL MLYCD COG8 ZNF669 HOXB13 ZNF891 MCF2L2 VPS53 PPP5D1P CFAP221 NRG3 SENP8 ZNF566 RPS6KL1 STPG4 H2BC26 RP1-296G17.3 PLA2G4D FSD2 MAPDA PCDHA9 SCRN3 TYW5
C5AR2 RIPPLY3 ZNF765 SAG CSPG4P12 TAMM41 STEEP1 ANKUB1 GSTO2 SCRG1 DRAXIN MARVELD2 SCAI TRNT1 TMEM231 C2CD3 CLEC4M RPLP0P2 MORN3 CA5A METTL6 TVP23A ZNF850 KIR3DX1 RP11-722G7.1
LRRC74B RP11-74M13.4 ABRAXAS1 BCL7A CINP TVP23C HINFP MRPS33 CCT6B USP46 ZNF619 CCL3P1 CATSPERG XKR5 RP11-44F14.1 CCDC180 DNAAF4 GALR1 TMEM78 GATAD1 P2RX4 NOA1 ZSCAN22 CA14 SNRNP35
SMIM31 WNT2B HCRTR1 SMG1P7 KRABD2 FBXW10 UBXN2A NPAS3 AGBL1 EFCAB11 SLC4A5 ZNF100 IPO5P1 LINC02210 SLC35E1 OLA1P3 SEC14L6 COX19 ZNF774 NKAP CNR2 ZFP30 THAP6 DDX19A METTL2A
TTC5 TMEM236 ZNF180 SV2C FBXO48 HYKK ZNF385C KICS2 ZNF714 CHRNA7 TOGARAM2 SCGB1D1 SAMD15 ZFP64 CCDC125 TTLL9 PIGP MYLK4 ACOT11 FAM153B RP11-617J18.1 CCNB3P1 CREG2 LLPH PCDHA12
TCAF2 RPS6KA5 RP11-536C10.12 SNX29P2 EXOSC6 FAM169BP CRPPA AC008132.13 AL023806.1 BORCS8 AP4S1 PATE4 WDR17 RP11-551L14.4 PTGR2 ZNF670-ZNF695 MPLKIP POU6F2 SLC35E3 AC073065.3 ZNF780A GEMIN6 LILRA2 PARP11 NUP210P2
SFTPB COA8 DCAF4 RP11-307A17.2 KCNG4 KRABD5 GFRAL RP5-1000K24.2 MMS22L PKNOX1 CENPBD1P PCDHA14 TPTE2P2 DNAL1 SLC26A8 RPP14 GRIN3A KCNIP3 ZNF124 TPM3P9 CFAP92 SLC35D4 FAM227B TMEM169 FEM1A
CYP3A5 ADGRF2P KCNJ6 RP11-12A20.7 CATSPERB RP11-240B13.2 ATP1A4 ZNF19 AK7 HARBI1 C16orf95 ATP6AP1L CACNB4 OR51E2 MARVELD3 MYLK3 FAAP24 EYS PAAF1 PCDHA4 WHAMM HUNK CABP1 SPATA33 OAZ3
LGSN ZNF396 CRYBB2P1 AP3S2 AICDA ZNF585A RP11-169L17.3 KLRD1 DPY19L2P2 ZSCAN5A USP8 ZNF440 MROH7 AGBL3 ZNF789 ALKBH4 ZNF772 UQCRHL CECR2 BMPR1A RP11-455G16.1 INSYN1 ATP6V0A2 ZNF80 C1QTNF9
